peptidyl-lysine N6-myristoyltransferase activity
Sus scrofa, Gene Ontology annotations

Catalysis of the transfer of a myristoyl group to the N6 nitrogen atom on a lysine residue of a peptide or protein molecule.

Identifier: GO:0018030
Parent terms: is a myristoyltransferase activity; is a catalytic activity, acting on a protein
Aspect: molecular function
Evidence codes: IEA electronic annotation

Genes annotated directly (2):
- NMT1 (N-myristoyltransferase 1): enables, IEA
- NMT2 (N-myristoyltransferase 2): enables, IEA
